Organism: Homo sapiens
Source: miEAA, miRTarBase mature

microRNAs (4):
- hsa-miR-155-5p
- hsa-miR-7844-5p
- hsa-miR-92a-1-5p
- hsa-miR-570-3p

microRNA set: MBLAC2
